Transcription factor: TBX15 (T-box transcription factor 15)
Species: Homo sapiens
Database: ChEA3 tissue library, skin
Content: genes co-expressed with the factor in samples of this tissue

Co-expressed genes (300):
DPYSL2, RP11-288E14.2, BICC1, CTTN, PRXL2C, EEF1A1P8, EEF1GP1, IFITM2, LILRA2, EEF1A1P14, ACTG1P11, ACTG1P2, LUM, RAP2B, SPCS2P4, ANXA2P3, ANXA2P2, RP1-72A23.3, PIP4K2A, RP11-9D8.1, FKBP1C, RP11-553P9.1, MARCKS, AC018738.2, EEF1A1P38,
SAR1A, VAMP5, CTC-543D15.1, CAPZA1, RPL7P50, SEC22B, EEF1A1P22, RPS16P9, RAET1K, FNIP1, LYL1, RP11-113A11.1, EEF1A1P28, RP11-234B24.6, GAPDHP70, HSP90AA6P, EEF1A1P2, RP11-64K7.1, CHP1, ZDHHC8BP, RPL3P7, RP11-100N21.1, SNX5P1, TSPYL1, RPL21P7,
FTLP3, RP11-407P2.1, SRP14, GAPDHP65, ANXA2P1, TLK1, CNP, RP11-247I13.3, CSNK1A1, RPL7P47, CTD-2063L20.1, RPL7P56, RP11-302I18.1, PHYH, RPL15P2, NBPF17P, TMSB4XP4, RPL15P20, RPL3P3, MAP1B, CYP3A43, GAPDHP71, RP11-69L16.5, FAM114A1, RP11-267J23.1,
RP11-79P5.10, COPS4, RP11-12M9.4, RP11-169K16.8, RP11-439L8.2, RPSAP53, FTLP2, ACTBP1, RP11-111F16.2, RBMS3, C6orf62, RPL7P6, RPL3P1, NR1I3, GAPDHP72, TAPBP, RP11-566K19.12, GAPDHP38, RPL15P18, PSME2P2, SLC22A11, GAPDHP69, RP11-466F5.6, PTEN, RUNX1T1,
RP11-49K24.6, CIROZ, MGST3, STRN3, EEF1A1P33, RPL3P9, EEF1A1P30, DNAJC22, NDUFV2P1, SYNJ2BP, RP11-175P19.2, EEF1A1P9, RP11-665C16.9, RIN2, PHACTR2, RP11-889L3.1, SRSF6, RP11-490K7.1, ARID5B, RP11-378G13.2, STAT2, RP11-778D9.4, EEF1A1P34, EEF1A1P19, ARF4,
MKRN9P, FAM171B, TWSG1, EEF1A1P29, S1PR2, RP4-725G10.3, DYNLT3, RPL21P129, CTD-2542C24.2, RP11-229P13.2, TMEM230, GAPDHP28, RPL3P5, IAH1, MARCKSL1P2, LSM12, RP11-73B8.1, PPIAP21, GAPDHP74, RWDD2B, SKP1, SVBP, RNASEK-C17orf49, MORF4L1, PHKG1,
EEF1A1P36, USP9YP3, ARL6IP5, EEF1A1P25, RPL21P127, CNOT9, RTBDN, RP11-254A17.1, ADRA1A, SMPD4P1, TTC39C, RP11-134K1.2, ZNF385C, NPM1P33, CNEP1R1, MIER1, GAPDHP73, ACTG1P21, GAPDHP21, CNBD2, PDXDC2P, RP11-208P4.1, RP11-85G20.2, SLC25A5P1, TXLNA,
RPS3AP49, CH17-12M21.1, CSTL1, RPL5P1, GLRXP3, RPL3P12, PAFAH1B2, CACYBPP2, ARHGAP1, MRPS36P1, CHURC1-FNTB, DMBT1L1, EIF4EP2, AC006386.1, AC012005.1, SLC66A1LP, GLT8D2, C1GALT1C1, VSIG10, RP11-570G20.1, TMPRSS11BNL, CAMK2D, TVP23A, EIF4A1P4, RP11-113D6.10,
EXOC3L2, RP11-389O22.4, AC010886.2, ACTBP9, RP1-40G4P.1, NPM1P39, AXL, RP11-146N23.1, SIGLEC11, RPL7P33, FOS, FKBP7, OTUD6A, MIR1915HG, PPP2R5C, IARS2P1, LRTM1, RP11-170M17.2, GAPDHP1, CTC-260F20.3, RP11-30K9.1, ACTBP14, PSMA3, PHYHD1, SDHD,
POLN, BOLL, RP11-74M13.4, RP11-153I24.5, RPL7P8, PPP1CB, RP11-809N15.3, RP11-488L18.1, RP11-1018J11.1, PXK, RP11-114H7.1, SGCB, NPM1P34, TMEM191C, URGCP-MRPS24, UNGP1, EEF1A1P42, UGT2B15, DNAJC3, RPL5P25, RP13-585F24.1, PPP3CA, NDUFA6, ZNF969P, RP11-112N19.2,
RP5-988G15.1, HSPE1-MOB4, PGA3, RPL21P11, SVOP, CTD-3105H18.14, ACOXL, HSPD1P6, MTND4P30, RP11-362F19.2, IAPP, HSCB, RPL5P8, RSPH10B2, PINLYP, AC079834.1, RP11-722G7.1, RPL21P10, RP11-278L15.6, TMEM35B, ACTBP11, NPM1P12, MISO1, ACTBP2, TMEM263,
RP1-228H13.1, RPL3P10, PRSS40A, MYL12B, AC156455.2, NPM1P6, AC016582.2, RP11-500M8.7, TLR10, RP11-611O2.3, MAST3, AC063976.7, MFAP2, CFAP97D1, HOXD11, TCEAL1, NPFFR2, CRTAM, SH3BGRL3, AC005176.2, BCL2L15, ACTBP7, AC110926.4, RP5-1057J7.1, ACTG1P9
